Organism: Rattus norvegicus
Source: Rat Genome Database disease ontology annotations
Evidence codes: ISO sequence orthology; ISS sequence or structural similarity

Genes annotated directly (1):
- Phf8 (PHD finger protein 8): ISO from CTD; ISO from OMIM; ISO from ClinVar PMID:25741868; 1 more

Disease: syndromic X-linked intellectual disability Siderius type
A syndromic X-linked intellectual disability characterized by mild to moderate intellectual disability, long face and a broad nasal tip with in some cases cleft lip/palate, preaxial polydactyly and cryptorchidism that has material basis in mutation in the PHF8 gene on chromosome Xp11.22.
Identifier: DOID:0060812
Synonyms: MRXSSD; PHF8-related condition; Siderius Hamel syndrome; Siderius X-linked mental retardation syndrome; syndromic X-linked intellectual developmental disorder, Siderius type; syndromic X-linked mental retardation, Siderius type
Parent terms: is a syndromic X-linked intellectual disability; is a X-linked recessive disease; is a syndrome
